pre-B cell allelic exclusion
Macaca mulatta, Gene Ontology annotations

Expression of a single heavy chain allele during pre-B cell differentiation.

Identifier: GO:0002331
Synonyms: pre-B lymphocyte allelic exclusion
Parent terms: is a regulation of gene expression; part of pre-B cell differentiation
Aspect: biological process
Evidence codes: IEA electronic annotation

Genes annotated directly (3):
- ATM (ATM serine/threonine kinase): involved in, IEA
- RAG1 (recombination activating 1): involved in, IEA
- RAG2 (recombination activating 2): involved in, IEA
